Organism: Rattus norvegicus
Source: Alliance of Genome Resources disease annotations
Evidence codes: IEA electronic annotation

Associated genes (1):
- Dll3 (delta like canonical Notch ligand 3): implicated via orthology, IEA based on DLL3 (Hsa), Dll3 (Mmu)

Disease: spondylocostal dysostosis 1
A spondylocostal dysostosis that has material basis in homozygous or compound heterozygous mutation in the DLL3 gene on chromosome 19q13.2.
Identifier: DOID:0112365
Synonyms: autosomal recessive spondylocostal dysostosis 1; costovertebral dysplasia; DLL3-related condition; DLL3-related disorder; Jarcho-Levin syndrome; SCDO1
Parent terms: is a syndrome; is a Spondylocostal Dysostosis, Autosomal Recessive; is a Multiple Abnormalities; is a Diaphragmatic Hernia
